Organism: Bos taurus
Source: Gene Ontology annotations
Aspect: molecular function
Evidence codes: IBA biological aspect of ancestor; IEA electronic annotation; ISS sequence or structural similarity

Genes annotated directly (7):
- COQ7 (coenzyme Q7, hydroxylase): enables, IEA
- CYP26A1 (cytochrome P450 family 26 subfamily A member 1): enables, IEA
- CYP26B1 (cytochrome P450 family 26 subfamily B member 1): enables, ISS; IEA
- FMO3 (flavin containing dimethylaniline monoxygenase 3): enables, IEA
- MICAL1 (microtubule associated monooxygenase, calponin and LIM domain containing 1): enables, ISS; IBA; IEA
- MICAL2 (microtubule associated monooxygenase, calponin and LIM domain containing 2): enables, ISS; IBA
- MICAL3 (microtubule associated monooxygenase, calponin and LIM domain containing 3): enables, ISS; IBA

Further genes annotated to more specific terms (17):
- 20ALPHA-HSD (placental and ovary 20alpha hydroxysteroid dehydrogenase protein)
- AKR1C3
- AKR1C4 (aldo-keto reductase family 1, member C4 (chlordecone reductase; 3-alpha hydroxysteroid dehydrogenase, type I; dihydrodiol dehydrogenase 4))
- AKR1D1 (aldo-keto reductase family 1 member D1)
- CYP4X1 (cytochrome P450 family 4 subfamily X member 1)
- FMO1 (flavin containing dimethylaniline monoxygenase 1)
- FMO2 (flavin containing dimethylaniline monoxygenase 2)
- FMO4 (flavin containing dimethylaniline monoxygenase 4)
- FMO5 (flavin containing dimethylaniline monoxygenase 5)
- KMO (kynurenine 3-monooxygenase)
- LOC100140223 (flavin-containing monooxygenase 5-like)
- LOC132342107 (dihydrodiol dehydrogenase 3-like)
- LOC506594 (prostaglandin F synthase 1-like)
- LOC517828 (putative dimethylaniline monooxygenase [N-oxide-forming] 6)
- NOS1 (nitric oxide synthase 1)
- NOS2 (nitric oxide synthase 2)
- NOS3 (nitric oxide synthase 3)

GO term: oxidoreductase activity, acting on paired donors, with incorporation or reduction of molecular oxygen, NAD(P)H as one donor, and incorporation of one atom of oxygen
Catalysis of an oxidation-reduction (redox) reaction in which hydrogen or electrons are transferred from NADH or NADPH and one other donor, and one atom of oxygen is incorporated into one donor.
Identifier: GO:0016709
Parent terms: is a monooxygenase activity; is a oxidoreductase activity, acting on paired donors, with incorporation or reduction of molecular oxygen
Child terms with annotated genes: N,N-dimethylaniline monooxygenase activity (7); kynurenine 3-monooxygenase activity (1); nitric-oxide synthase activity (3); trimethylamine monooxygenase activity (3); ketosteroid monooxygenase activity (6); albendazole monooxygenase activity (1); hypotaurine monooxygenase activity (3); anandamide epoxidase activity (1); F-actin monooxygenase activity (3); 3-demethoxyubiquinone 3-hydroxylase (NADH) activity (1)
